Becker disease
Rattus norvegicus, Rat Genome Database disease ontology annotations

A myotonia congenita that is characterized by muscle stiffness and an inability of the muscle to relax after voluntary contraction and that has material basis in homozygous or compound heterozygous mutation in the gene encoding skeletal muscle chloride channel-1 (CLCN1) on chromosome 7q34.

Identifier: DOID:0081335
Synonyms: CONGENITAL MYOTONIA, AUTOSOMAL RECESSIVE FORM; Myotonia Congenita, Autosomal Recessive
Parent terms: is a autosomal recessive disease; is a myotonia congenita
Evidence codes: ISO sequence orthology

Genes annotated directly (1):
- Clcn1 (chloride voltage-gated channel 1): ISO from OMIM; ISO from ClinVar PMID:10051520
